organelle part
Homo sapiens, Harmonizome dataset COMPARTMENTS Experimental Protein Localization Evidence Scores

Any constituent part of an organelle, an organized structure of distinctive morphology and function. Includes constituent parts of the nucleus, mitochondria, plastids, vacuoles, vesicles, ribosomes and the cytoskeleton, but excludes the plasma membrane. (Gene Ontology, GO_0044422)

Set type: cellular component
Association: protein-cellular component associations by integrating evidence from experimental studies
Measurement: association by data aggregation

Genes (1641):
RRP1, NOLC1, RRP1B, PCNT, KRI1, TMPO, NOP58, DTNBP1, TPR, UTP6, DDX21, EBNA1BP2, SEPTIN9, CDK5RAP2, CFAP97, TCOF1, NSRP1, KRR1, SUGCT, BCLAF1, PCSK7, SKA1, ACTN1, ACTN4, SLC35F4,
RIMKLA, SMU1, MPHOSPH10, PSMD12, DCXR, RIF1, CTSB, EMD, IP6K1, NFKBIE, RHBDD3, ZNF519, NDE1, NECTIN3, USP36, MAP4, UBTF, ZNF592, PCM1, TUT4, BMS1, TEKT2, NUP153, RAB29, INPP4B,
USF3, WDR3, EPS15L1, PCYT2, NOP14, CDHR3, NOP53, DKC1, TTI2, FHL2, FTH1, SYNE2, FLNA, RSL1D1, ODF2L, NOP2, PUM3, ZSCAN1, SUPT20H, CCDC59, LMNB1, COL11A1, CLK4, SPATA32, TSPAN33,
KARS1, PDCD11, CFAP95, NAP1L1, SLC24A1, EXOSC9, NOC2L, IFI16, SUN2, NIFK, NOP56, SHMT2, CEP170, NCAPH, C10orf95, EIF3F, MKKS, POLR1F, TTF1, CALD1, ACAP2, TBL3, POLR1A, CCDC86, EXOC4,
ZNF766, ANKRD40, MRM2, RAD51, INTS4, SURF2, SURF6, CCDC136, KDM5D, ETV4, LUZP1, BRF2, RRP15, GINM1, RNF6, ZNF347, GTPBP4, PCGF5, ADAMTS20, RPUSD3, TACC3, MKI67, DNTTIP2, HAS3, TNFAIP1,
TOP6BL, ARHGAP11A, FABP2, NUDT6, ZNF800, NME8, C8orf48, LIMA1, PDLIM7, BKGD, KIAA1671, CRBN, SRFBP1, GNL2, PALB2, NSMAF, BPGM, NPM1, BYSL, ZNF507, MED24, SEPTIN2, HMGXB3, ZCCHC7, FNBP1,
RPL22L1, SRPX2, TIPARP, PLPP4, AKAP4, NUCLEOLIN, ZDHHC18, ACTL9, SYNJ2, IFT20, WDR37, SUB1, SMARCA4, MEOX1, POLR2F, OSCP1, CDKN2A, XRN2, POLR1G, FMR1NB, DDX18, TERB2, RESF1, LRRC71, WDR93,
CCDC40, TOR1AIP1, KIFAP3, ACTL6B, PES1, NUTF2, FSAF1, NUP35, KRT80, CCDC137, SPIB, CC2D1A, SEPTIN12, BRIX1, EFNB1, KNOP1, CPS1, CRTAP, AAAS, ZNF112, PRKAR2B, PHACTR2, ERGIC2, GSDMC, DLGAP5,
PTPN18, LYAR, CHMP5, LRRC23, CCDC175, BBOF1, PSMB7, PSMB4, PSMB3, EVI2B, SNAP91, PIMREG, TP53I3, LRIF1, DENND2B, GPATCH2, BRIP1, TTC28, TTC27, MCL1, SORBS1, FKBP14, FKBP15, FKBP11, FBXO11,
CCDC71, STEEP1, MAP1S, CCP110, DKK1, ILF3, NGLY1, NDEL1, PGLS, DYNC1I2, LAMB3, MPHOSPH9, MPHOSPH8, MPHOSPH6, MGA, RSRC2, ARHGAP40, NUP107, CDC42EP3, CDC42EP2, CDC42EP1, CDC42EP4, XRCC4, OPTN, REG1A,
REG1B, OSR1, SERPINB1, FAM76B, EXD3, KLHDC4, HDDC2, HFE, ZNF213, GPR142, RIN2, ZNF415, GLIPR2, ACTN2, EZR, HEMK2, GPR157, TSPAN12, ALG2, TRAPPC14, RDM1, KLHL18, MEAF6, NOTCH3, IFT43,
CAPS2, ADIPOR2, MARK3, IGBP1, EFCAB13, EFCAB14, WDR12, WDR18, FAM204A, APEH, KCTD17, CHMP6, EEIG2, AGPS, NSD2, ANAPC5, ANAPC7, PSMD10, PSMD13, RTF2, LEUTX, EXOSC10, MOB2, NHSL3, CHPF,
ZFHX4, DENND10, TRIM3, TRIM2, NUP62, SIPA1, NLE1, CYTH1, TAF4B, AEN, CEP128, FSD1L, MRPS9, LSM6, PLCD1, H1-2, SOS1, CAB39, RYK, BLOC1S6, SLC38A6, YBX1, NCOA5, CISH, FRYL,
IDI1, UBXN11, FCHSD2, FANCG, FANCL, CTSV, AFF4, PWP2, PWP1, PHF20, RPAIN, PNO1, RPAP2, USP6NL, INPP1, RPL7A, TMTC2, TSPYL2, XIRP1, B4GALNT4, SIGLEC10, KIFC1, PROS1, TNKS2, TXN2,
AGAP2, YWHAG, LRRC7, RRP8, TNFRSF12A, SCNN1D, PPID, PPIB, CAMSAP1, TPPP3, KBTBD7, KBTBD2, FAM91A1, RBM28, ARL2, ARL6, TSR2, DCTN2, DCTN3, DCTN6, KNTC1, SPTY2D1, ABCB8, ZNF276, ZNF275,
ZNF274, MKNK2, LRP4, MAP2, MAP7, CAMLG, MAPKAPK2, EXOC3-AS1, SGF29, CCDC106, NTMT2, KDM2A, TRAPPC8, WDCP, C2orf42, FOXM1, CDCA8, ZNF846, ZNF593, IGF2, SSB, THYN1, SLC75A1, EPGN, ZFP90,
PTDSS2, OBSL1, WAPL, CEMIP, EPCAM, KLK10, MRPL17, MRPL18, RNF125, RTRAF, GPN3, DDX24, TWSG1, P2RX4, ZCCHC10, FBH1, FBXW10B, PHF3, MRI1, DST, ZNF81, TRPC4AP, CCDC77, NFATC2, HELQ,
TEKT5, KIAA0753, MS4A8, ZNF140, ZNF146, NIT2, TYSND1, LIAT1, NUP155, MAPK3, MAPK1, ZC3HC1, SYNPO, HSCB, ZNF428, P2RY11, SFR1, DDHD2, DAB2, OGT, TMEM138, ANKFN1, COQ5, CLDND1, RIC8B,
PHF8, WWC2, PHF6, PHF2, RABAC1, C2CD4B, RPS26, RPS23, ATRX, CHMP1A, C22orf46P, ENTPD1, CAGE1, KIF3B, KIF3C, APBB3, DIAPH3, TRIM52, HSD17B1, CEP192, TNFRSF21, GNL3L, MRPS15, MRPS14, MRPS10,
TMEM131L, PFKL, CTTNBP2NL, PAGE1, MBP, CKAP5, BCL2L1, NEGR1, FAM193B, SLAIN2, CPA4, CLMB, PHAF1, SRP54, SRA1, SPATA2, GTF3C1, GAR1, SIGIRR, AHCTF1, KXD1, NPFFR2, ABTB1, CIPC, POLR3F,
POLR3E, POLR3H, FOXJ2, TMEM205, MPND, OAZ1, EEF1D, RPL8, RPL9, RPL4, RPL5, RPL3, FEN1, UGT8, ZNF622, ACVR1, HOOK3, OARD1, ZSCAN12, ZSCAN16, ENOX2, WDR47, C5orf22, MKRN1, MKRN2,
C1orf159, LHFPL2, VPS25, MRPS18C, EDF1, SUPT16H, SCML2, SCML1, PRAMEF12, PCNX4, METRN, RNFT1, DGCR8, ZNF787, SMIM20, GLOD4, GCH1, CNKSR3, TBC1D19, TBC1D13, MXI1, OTUD7A, OTUD7B, KIF9, GPBP1,
PRSS8, PXMP4, BTNL8, COL21A1, TYMSOS, S100A13, TCTN3, TCTN1, SYNE1, UBQLN4, DAPK1, BMAL1, HEATR5B, MYBBP1A, EFCAB7, PSMD1, KDM7A, CEP350, GANC, TRAPPC11, ATP2C1, CERS5, CERS2, MAN1A2, ZFAND2B,
MALT1, NMT1, AHDC1, EDN1, STON2, UTP3, VANGL1, ANKAR, PLAT, ZNF701, ZC3H14, RNF111, DHX9, XPC, PHLDA2, SMAD7, ERICH1, TCEA2, TCEA1, CUEDC1, CUEDC2, RFX7, ADNP, CDC5L, NSUN5,
BRDT, VILL, ATOSA, ATOSB, CFAP36, AKIRIN1, ASAP1, SRRM3, ARHGAP29, DYNC1LI1, KCNK6, SCAF11, GTF2F2, ALPK1, UBFD1, KIAA1549, LRRC40, LRRC47, FNDC9, CNTROB, PALM3, LLGL1, NANP, SPG11, MARCKS,
TMEM109, COIL, CCM2, TMCC1, TFAP2A, TFAP2C, RPA1, RREB1, PHC3, THAP12, VAX1, GP1BA, PYCARD, APOB, VCF1, WASHC3, CCDC57, MIX23, NUFIP1, ALAS1, CDCA7L, APBA2, TTBK2, DFFA, MRPL40,
NEK8, AURKA, ACADVL, MRPS23, ESAM, ATP5PD, MPZL1, NHERF1, DTWD1, CPE, SPATS2L, SIPA1L3, TRDMT1, ACVR2B, LYSMD4, C11orf68, MTCL2, PPP2R1B, KRTAP25-1, PBXIP1, NAV3, LIG1, TMEM187, TMEM186, TAF5,
FNIP2, PSMA3, PDCD7, RIOX2, ARFGEF2, RPIA, ZNF670, WDR74, ZFP64, ZFP62, CALML5, PCIF1, PACRGL, PPDPF, DNAJC28, UTP11, RAP1GAP2, ABHD3, AKAP11, USO1, MRTO4, ZNF654, PPCS, PSPC1, TBC1D20,
C1RL, WDFY3, ANKRD37, AK9, TBCA, TULP3, INCENP, SKP2, LRRFIP2, PRRX1, ERP29, FAM53A, PARN, SLC7A5, IPO9, IPO5, STOX1, FADS3, CMPK1, CEP70, CEP72, DLG3, GREB1L, PELO, ARMCX6,
PAFAH1B1, PAFAH1B2, STARD13, CERCAM, SHLD2, NAE1, MMP9, NGDN, USP37, KIF26B, BLTP3A, TNRC18, FSTL5, MSTO1, ZBTB1, AKR1A1, CASC3, TMX4, TMX1, PUM2, ZC3H8, ZC3H4, ERAL1, APOL6, LCP1,
DDX10, NCAPG, TRPM2, CD82, ZBED5, SCAND3, GALNT11, TICAM1, CECR2, ARL6IP6, PDGFA, RCC1, SQLE, DGAT1, SZT2, SYTL5, SYTL4, SYTL3, MSL3, DNAJB2, EVC, MFN1, SVIL, PTPN6, PSMA1,
ENKD1, AGPAT4, AGPAT2, UBR3, UBR4, NCKAP5, TEX35, SMG6, GRWD1, AHSA2P, GSTO2, GSTO1, KRABD3, KIF18A, KIF18B, EIF3L, EIF3A, NOL11, BARD1, DNAJB9, RNF141, NTAN1, INPP5B, INPP5J, VPS37A,
HOMEZ, ADAM23, ANXA1, ANXA5, CPT2, PMS1, PMS2, OSER1, SLC19A2, MED12L, NXF1, PGM1, PGM3, PPP1R12A, PPP1R12B, TAS2R42, KCTD6, KCTD4, SLC38A10, PXN, ESF1, MMP15, ZC2HC1A, SCLT1, ALG14,
RIOK3, RIOK1, IL33, DDX59, DDX52, DDX50, DDX51, DDX55, DNAH5, HSD17B10, GNB5, CKAP2L, IL18BP, BPTF, CDC14B, SS18L2, ZNF404, ZNF407, ZNF408, FLNB, DPH6, DCAF13, DCAF10, PAPSS1, TXN,
HMMR, RPRD2, KLHL23, PSMD9, C2CD2L, SGMS1, PRC1, AFG2B, ZNF397, POPDC3, SPIN4, DDAH1, CRELD1, GALNT6, KIF1B, LAS1L, COPB2, ABHD18, HPF1, POFUT1, SNX16, SNX15, SMTN, MAP4K3, NRG2,
EIF4EBP2, PSAT1, PXK, STAG2, STN1, EEF1B2, BRAP, IQSEC1, XPO1, XPO6, GIT2, SLIT2, PDE8B, MED8, MDN1, AMPD3, UTP18, TET1, RUSF1, PITX1, AXIN1, CSTB, ACADS, SUCO, NFE2,
AMIGO3, EYA4, EYA2, SMARCB1, IGFN1, GPRC5B, RCN2, ZNF484, ZNF487, TRAF3, TRAF6, POLR1B, ELL3, ELL2, DHRS4, DHRS1, DHRSX, EN1, MAP3K9, TLN1, STRN, TOP2A, FGF5, CMSS1, IDH3G,
DGKH, IQCB1, FLOT2, EMC3, ARID5A, MEAK7, EXOC1, EXOC6, CENPE, SSH3, CENPU, CENPT, MIF4GD, TRIB3, DHX37, ZNF768, NDUFB4, ANKRD45, MRRF, KANSL3, KANSL1, RBM39, SPAG1, POFUT4, TMEM132C,
DNHD1, ARHGEF28, UBASH3B, C12orf43, NOPCHAP1, CFAP54, PRDM1, NBEAL1, HARBI1, ZC4H2, ZNF263, VLDLR, FTSJ3, INTS6, MYL5, VPS50, CLEC16A, PBDC1, MAP2K5, BORA, DEMA1, GYS1, ETV6, FAM169A, THSD4,
RETREG3, RETREG2, ZC3H15, BEGAIN, ATG4A, DPYSL2, TMC3, CFLAR, LARP4B, RAC1, UXT, DNAJA2, DNAJA1, MRPL23, RAPH1, DGLUCY, CTPS1, CEP57, MYO10, ZFAND1, SLC39A10, SMAD4, RASSF4, CHD3, CHD2,
CAPG, PRDM10, QRSL1, DBN1, PSTK, NOVA1, PPP1R7, CAMSAP2, ACAT2, TPCN2, ERC1, CDK12, CDK16, BFSP1, FAM216A, MMP24, B3GNT5, YIF1A, CSKMT, TRUB1, TMEM200C, LBX2, GET3, METTL25B, ENGASE,
C1D, WWC3, SMDT1, RNF8, RNF5, RAPGEFL1, HIPK1, LEMD2, LARP4, LARP6, CDKN1B, PELP1, S100A3, S100A2, LONRF1, URB2, COPZ1, NUDCD2, NUDT17, STX8, STX6, RPS3A, LGI2, TBC1D22B, TMEM143,
KIF2B, ENSA, CCDC38, CCDC34, PLK1, PLK4, MAGED2, ATP8B2, STC1, ZBTB33, ZBTB37, TRIM41, PFDN1, PFDN2, RTN4R, MON2, HMGN5, HMGN2, MAD1L1, TTLL9, ZNF354A, SAXO6, WDR90, BMAL2, SHCBP1,
NOC4L, PKN2, CSNK1D, EHBP1L1, SMIM8, SREBF2, ZNF320, SLC28A3, GPR183, DIMT1, RPS6KA2, SPNS1, ACTL7A, HEXD, CA13, CA11, RAB23, PPP2R3A, KIAA0930, RABGAP1L, CEP97, COX10, UQCC6, TUB, TOR1A,
CHCHD1, PNKP, TDRKH, SLC3A2, CTDP1, NLRP10, ZSCAN25, WDR55, MACIR, MFSD6, TACC1, TACC2, RPL26L1, RPL34, ATF4, ATF3, ANKS6, SENP1, BHLHE40, GFPT1, ECHDC3, SLC2A13, TRA2A, DNTTIP1, KATNA1,
KNSTRN, IRS1, GCKR, UBE2K, NAA10, UBE2T, LIPT2, ANKRD10, SUSD1, HAUS7, HAUS2, TNFAIP3, SDCBP, MARCKSL1, RBM3, COA4, CYLD, ZNF185, VRK1, CRYL1, FAM184A, CORO1C, FLII, SIRT2, SIRT7,
OFD1, SNAP25, SNAP29, CCT5, STAG3, SWI5, LDLRAP1, LBR, TSEN15, SNX7, SNX5, MED12, MED16, HMGA1, SLC30A5, CNN3, FNDC7, DRAM2, RPL13A, APEX1, CLEC11A, RPP38, TCHHL1, RPP30, DENND5B,
CEP152, CEP20, PROCA1, ZNF44, NOL8, NOL6, OLIG2, CDC45, CDC42, LCORL, APOA4, SLC16A3, ARHGAP33, ARHGAP39, SLBP, HIF1A, ABCF3, ABCF2, PJA1, PRKAB1, LRCH1, LRCH2, ZNF106, PEX14, FAM174C,
C19orf25, DCUN1D5, AVEN, RPS19BP1, CCDC149, CCDC148, MT-ATP8, FAM3A, OSBPL3, ERMP1, CCBE1, LMO7, ATPAF1, LARS2, ZNF75A, MARCHF7, GSKIP, TIAM2, ATG10, FRMD8, VSTM2L, FRMD1, GSTM3, MCM2, CCDC61,
SLC25A48, OTULINL, ANKEF1, PDZD8, PACS1, ZBTB41, ZBTB43, TREX1, MRPL53, DRC9, ATXN2, MICALL1, PEAR1, EEFSEC, NIBAN2, DYNC1H1, MDH1, PDRG1, CASP8, AKT1, NCF2, OSGIN2, MAP7D3, MAP7D1, IRAK4,
TNKS, ACVR1C, PDLIM4, PDLIM5, TTC39A, DYNC2I1, PPFIA3, KPNB1, IER5, BUD23, TMT1B, ATXN7L2, CATSPERQ, LSM7, RPAP3, TMTC3, CPNE3, ZNF668, ZNF669, OSBP, MCEE, PDIA5, FIRRM, TSG101, ATE1,
CXXC5, HOMER2, THAP6, THAP7, YOD1, CROCC, TXNDC9, TXNDC2, PRMT9, PRMT7, PRMT5, DHDH, DHX57, NUP50, PRICKLE3, TMEM120B, ANKRD24, ADM, KALRN, N4BP1, N4BP2, HEATR3, HEATR1, DYRK1A, MTDH,
SLC46A3, H1-10, SDR9C7, H1-0, FIGNL1, COBL, ADCK2, DUS3L, CUTC, ATP11B, TRO, TSPOAP1, POM121C, ARFGAP2, NPM3, NEK1, TMEM25, VWA5B2, PUS7L, BNIP2, WDR83, USP28, C1orf50, JTB, NUAK1,
NUAK2, FGD4, KEAP1, MEGF6, ZBTB5, ZBTB4, GLCCI1, MAPRE1, MED21, MED20, MED27, SEPTIN5, SEPTIN7, SEPTIN3, PARP2, ZCCHC9, ZCCHC2, RENBP, ARID3A, RAE1, NELL2, BTN3A3, ZNF749, GCLC, ATP6V1F,
DTL, ATP6V1H, RELL1, ZNF16, RRN3, NFE2L2, P3H1, ARAP2, CYB5R1, BCAR1, BCAR3, LURAP1L, CD2, NUSAP1, AACS, BAZ1B, ABCC8, ABCC4, GOLGA3, PTMS, RCOR3, SLFN13, CAMK4, CCDC117, MCM10,
SIX1, RETSAT, EIF2B4, EIF2B5, FAM32A, MYBL1, TARS1, MYCBP, NDRG1, NDRG2, NDRG4, SRSF5, SRSF9, CLNS1A, ZNF329, TIMCC, TIMM17B, PIGO, PIGR, NTRK3, TMA7, CRY1, MLH1, AKAP7, AKAP9,
PHRF1, DNAJC8, DNAJC5, DNAJC6, DNAJC2, RNF157, CDK5RAP3, MTCL3, ANGPT4, TAOK2, SERGEF, ERBB3, SHC1, SMPDL3A, FRMD5, DPF2, VPS45, RRP36, ZRANB3, ATP9A, SNRPA, NCAN, DDX49, ZNF174, DDX47,
DDX46, ELAVL1, LSM14B, HINT3, SNORA25, ARFGAP1, RMC1, IFI27L2, TXLNA, FEZ1, FEZ2, ATP6AP1, ATP6AP2, RBBP9, RBBP8, RBM34, RBBP5, TENT4A, MPRIP, THUMPD3, MLLT1, SYNJ1, CDC7, TMEM97, RPS11,
EIPR1, IFT22, RNASEH1, DMP1, WDR35, DYNC2I2, EIF4A2, KCNC4, GIGYF1, TLE1, AUNIP, TFPT, LTBP1, CRAT, LRWD1, REXO2, REXO4, CCDC15, ZNF280D, STAR, TRIM68, RAB15, WASL, RHOBTB1, INO80E,
INO80C, DAO, LRP12, AGA, ZSWIM1, HMCN1, BBLN, UTP23, RAB11FIP3, RAB11FIP5, FAR2, GAS6, SH3PXD2B, MRPL4, MRPL3, IDO1, TMA16, ULBP3, UQCC1, HOXC8, RBMX2, POLR2G, POLR2C, SUMO1, MIB1,
ING1, TMEM17, PRSS12, UBLCP1, MTMR4, TACSTD2, DEPDC1, DEPDC7, SCYL3, STXBP1, ICE2, ICE1, PRKCI, RPL13, RPL18, RPL19, RB1CC1, CENPB, CGREF1, PLEKHA4, BLTP1, JAZF1, TIFA, TSPO, PODXL,
CAPRIN2, A2M, COP1, TRMT6, TRMT5, CREB3L4, IWS1, TIMM13, RNF25, RNMT, CCDC127, CCDC125, STK24, DTYMK, KDM4A, CRACR2A, TAGLN2, MIS18BP1, NOP16, CDS1, GSS, GSN, ATP2B1, NFATC3, NUB1,
ID2, ID3, GLI3, ORC1, OSGEP, CYB5B, CHLSN, MRPL34, RECQL5, GON7, NLK, MTMR11, PPM1E, PPM1B, GINS4, SANBR, SOCS7, SOCS6, EOGT, STPG1, PGRMC2, PGRMC1, CMAS, SAMD15, ARHGAP10,
STARD7, ZNF124, ARFIP2, DNAL4, DNAL1, GPR132, RAI14, PNPLA7, C21orf91, PRKRIP1, BRMS1, DPY19L3, TMEM115, SLC35A5, TOX4, METTL1, METTL5, MINDY1, ZNF687, NCAPD2, CCDC88C, DLK1, SMC6, LTV1, TXNRD1,
MCM3, CRYBG1, IQGAP3, MBIP, STRN3, COL13A1, INTS14, ANAPC11, MYC, TRMT1L, SPC24, CCDC66, TBC1D9, MRPS31, HSPA12B, SNUPN, FRMD4B, PRPF38A, GATA3, TAF13, TAF1A, TEX264, VSIG4, CSK, SH3BP2,
CYB5D2, BCO2, DTD1, AATF, ABHD14B, LY6K, BUD31, XKR4, HJURP, ARMC9, TTK, DAP3, SRPK2, RPN1, DMAC2, TMEM42
